Organism: Homo sapiens
Source: CellMarker 2.0
Tissue: Embryo
Condition: normal

Marker genes (2):
- Integrin α1β1: review (PMID 30816343)
- ACTA2 (actin alpha 2, smooth muscle): review (PMID 33622705)

Cell type: Fibroblast, Embryo
Cell Ontology: CL:0000057
Papers: Biological heterogeneity and versatility of cancer-associated fibroblasts in the tumor microenvironment. Oncogene 2019 (PMID 30816343) | Implication of cancer associated fibroblast subtypes on cancer pathogenesis, prognosis, and immunotherapy resistance. Clinical cancer research : an official journal of the American Association for 2021 (PMID 33622705)
